Organism: Homo sapiens
Source: ChEA3 tissue library, innate immunity
Content: genes co-expressed with the factor in samples of this tissue

Co-expressed genes (300):
SLC16A9, CYP26A1, GFRA1, PBX1, SFRP4, ZNF436, NELL2, OPCML, NSG1, FAM167A, FBLN5, IL17RD, ARK2C, DCLK1, PCDH18, TAFA5, LIMCH1, HS6ST1, GLI2, MCC, ARHGAP29, RHOBTB3, SFRP1, PLXNA2, LCA5,
TMEM132B, SLC1A2, EGFR, LYPD1, DCLK2, CHN1, CYP26B1, MMP17, MINAR1, KIAA1958, DAB2IP, FBXL7, FMN2, WWTR1, ADGRL2, DKK3, GBX2, GABRQ, LRATD1, PLPPR1, NELL1, NR2F2, FAM181A, WNK2, RBP1,
CADM2, LTBP1, MSI2, NINL, YAP1, FHOD3, ACSS3, ADCYAP1R1, KCTD3, MYCN, SRGAP3, PARD3, NDNF, ANK2, LRP1B, PGAP4, CNR1, NFATC4, STOX2, LRP2, PAX3, TEAD1, PARD3B, GYG2, CSPG5,
GLI3, NFIX, TENM4, TJP1, MN1, SORBS1, VANGL2, LAPTM4B, AKAP12, DZIP1, NAV2, WNT3, NPAS3, HSPA12A, NDFIP1, TUBB2B, PPP2R2B, JAM2, SOX21, NFASC, ERBB4, KIFAP3, MYH10, WASF3, MAGI1,
ARHGAP21, DOK6, SMARCA1, TCAF1, CELSR2, KCNK2, NAP1L1, PRICKLE2, TENM3, PDE9A, CNN3, RBFOX2, TSPAN18, TUB, NAP1L3, GDPD2, MYT1L, CLSTN2, CDH13, UACA, IRX2, SALL2, CHL1, LRCH2, FAT3,
NRCAM, IRS1, NOVA1, SOX9, FAM171A1, CBX1, SLC6A1, CTNND2, PODXL, PAM, AFDN, JAM3, RFX4, POU3F3, SV2A, TUSC3, FRRS1L, NEO1, CPLX2, SGCE, IGFBP5, C2orf80, TSPAN5, ZNF532, ZNF536,
RGS8, POU3F4, CXXC4, DENND2A, TRPC1, ZIC1, ABI2, SORBS2, PRIMA1, SYT1, ZNF711, ADCYAP1, SPTBN1, CACHD1, ARHGEF25, ZIC4, RCN1, SPRY1, NFIA, ITGB4, PRSS12, PYGO1, NLGN4X, CRB2, NOVA2,
CNTN4, PIEZO2, MAGI3, PREX2, MPDZ, NCAM2, ZFYVE9, GRIK5, RAB6B, COL4A5, RP3-403A15.5, NCKAP1, DPYSL3, FNBP1L, HEPH, PNMA2, CLIP3, DLG3, SHROOM3, PRRC2B, AKT3, ZEB1, CETN2, DACH1, ADCY1,
HMGN1, ROBO1, SDK1, KIRREL1, KIF5A, PNMA8A, TSPAN6, ZNF423, SYT7, FAM184A, ALPK2, MDK, THBS4, POU3F2, CPE, SNAP91, MAP9, COL1A2, MYEF2, LRP6, CRMP1, CACNA1H, FZD3, KIAA0408, MORN4,
CACNA2D1, IFT140, CHRDL1, SYT13, NUDT11, DLG5, AP2B1, SGCB, DNER, INHBB, KAZN, GPRASP2, PAK3, SCN3B, MBOAT2, MCHR1, RCN2, CDH2, VAT1L, ABAT, RP11-382A20.3, DDAH1, ADGRL3, USP22, CASD1,
ZNF521, TSPAN11, SCHIP1, TMEM47, NUDT10, FEZ1, DISP3, PCDHB2, OLFM1, DNALI1, MID1, KIF26B, EPHA7, TMEM35A, AXIN2, PPFIA2, MAP6, GPM6A, BRINP1, NUDT3, NOL4, KIF3A, RBFOX1, CTNNA2, MAPK10,
WASF1, KIAA1549, B3GALNT1, CAP2, SLAIN1, TTC3, EHBP1, DCX, PLOD2, CD24, DPP10, RUNX1T1, NLGN3, KIF3C, TMEM178A, STON1, GOLGA2P10, ELMOD1, GRIA2, EGLN1, KIF5C, SEMA6D, FBXO11, RAB3C, SCRN1

Transcription factor: NR2F1 (nuclear receptor subfamily 2 group F member 1)
